Organism: Homo sapiens
Source: ChEA3 tissue library, hematopoietic
Content: genes co-expressed with the factor in samples of this tissue

Co-expressed genes (300):
SLC4A8, SULT1C2, KIF6, USHBP1, ZNF556, CA5A, AC156455.2, SLITRK2, ETFBKMT, IGHVII-30-43, C5AR2, AP006285.1, AP006285.2, IYD, ZNF713, KCNH6, TYRO3, ZNF554, PDE6A, GHR, ELMOD3, SLC26A8, RP1L1, ANKS1B, ZBTB8B,
TMC4, TTC7B, MRLN, COLEC12, RIMS2, C6orf132, BICRA, CFAP221, PDZD7, SYT12, H2BC26, CYP3A43, CDC20B, FUT8, TMEM212, MYO15A, FER1L5, TSLIG3C, TMEM184A, RP11-286N22.8, NR1I3, OPRD1, PCDHB1, PDE4C, HAMP,
CACNA1A, SH2D3A, TRIM73, DACT3, CABP4, RP11-536C10.3, C2orf92, LIMK1, SCN3B, SRARP, KCTD19, TNFRSF9, TRIM72, NALCN, TSPAN10, C4orf36, ZFP42, CDKL5, MAST1, PLPP2, ERBB2, STRA6, MAGI2, HCAR1, ZNF568,
PTPN3, ARHGAP28, C8orf34, SLFN12L, PCDH11Y, CFAP251, SULT1B1, SYT5, CAMK2B, ZBTB8A, MOBP, DMWD, CHST6, SCRG1, CTD-2245F17.3, DRAXIN, AMN1, SLC71A3P, ADAMTS4, DENND2A, PLA2G4C, FBLIM1, GGT6, MDS2, RPP14,
SLC47A1, INTU, KCNJ5, SSTR2, IZUMO1, RP11-390M11.1, TOGARAM2, RP11-333E13.4, IFT22, MIPOL1, RP11-111M22.2, AS3MT, AC006509.7, ACOT11, MAPK8IP2, NUGGC, GRIK2, PKD1L2, RP11-113I24.1, TMEM192, TMEM191C, SCD5, RP3-449O17.1, SPATA17, PGBD4,
UNGP1, RILPL1, COL9A1, FGF13, RERG, DOCK8-AS1, OPA3, CCDC30, HINFP, DENND2C, SLC35E3, PLXDC1, GPR157, KCNB1, CHST12, FITM2, CYP4F8, ZNF557, SPIRE2, MRPS17P1, EML1, ADAMTSL3, EMP2, RAD51D, TLCD2,
LINC03042, ZNF843, PROSER3, OAZ3, DRC12, VSIG1, KCNE4, LRTM1, STMND1, TIPE3, CYP2B7P, INGX, OPRM1, KCNJ6, CNKSR3, RBM22P2, FBXO48, ZNF793, SLC52A1, SYNPO2L, TACC2, RBFOX3, MASP1, MARVELD3, HOXB7,
SLC1A2, MS4A10, AL354828.2, ARPIN, RP11-217O12.1, CPT1C, CATSPERG, SYTL2, FRK, RP11-58E21.1, SAG, ZNF382, PCDHA4, MYH7B, NPFFR1, RP11-1016B18.1, DNAI4, SVOP, STPG1, DNAH17, MPLKIP, BCAS4, TMEM266, KLHL27, LRRC57,
PAAF1, ZNF771, RP11-105L10.1, IGHVII-62-1, RP11-17E15.1, RP11-529J17.5, AC005042.1, AC006499.9, AC007322.5, AC008622.1, AC008641.1, AC011380.1, AC012363.1, AC016734.1, AC018902.1, AC022210.1, AC026449.1, AC055866.1, AC069499.1, AC073130.2, AC091304.1, AC098784.1, AC104581.1, AC105009.1, AC126407.1,
AL049872.1, AL138751.1, AL158839.1, AL356135.1, AP001888.1, CR759815.1, CR847794.1, CT476828.15, CT476828.7, CT476828.8, CTD-2031P19.4, GU182354.5, GU182358.3, HCG19P, IGHD1-1, IGHD1-14, IGHD1-20, IGHD1-26, IGHD1-7, IGHD1OR15-1A, IGHD1OR15-1B, IGHD2-21, IGHD4-11, IGHD4-17, IGHD4-23,
IGHD4-4, IGHD4OR15-4A, IGHD4OR15-4B, IGHD5-12, IGHD5-18, IGHD5-24, IGHD5-5, IGHD5OR15-5A, IGHD5OR15-5B, IGHD6-13, IGHD6-19, IGHD6-25, IGHD6-6, IGHD7-27, IGHV1OR16-2, IGHVIII-22-2, KRT18P53, NMTRS-TGA3-1, RP1-66C13.2, RP11-145M9.2, RP11-157B13.10, RP11-23E10.5, RP11-324E6.8, RP11-395E19.5, RP11-432M8.4,
RP11-435I10.6, RP11-467N20.8, RP11-552E4.4, RP6-166C19.17, RP6-166C19.18, RP6-166C19.20, RP6-166C19.23, RPL41P5, TRBD1, TRDD1, TRDD2, TRDD3, TSPY16P, USP9YP22, USP9YP24, WI2-1043J20.1, AC087651.1, GS1-388B5.8, FXYD6P3, RP11-627K11.5, TSPY21P, RP11-483E23.12, RP11-536P16.11, CH17-184J24.5, AC087499.8

Transcription factor: MSANTD1 (Myb/SANT DNA binding domain containing 1)
